Organism: Candida tropicalis MYA-3404
Source: Gene Ontology annotations
Aspect: molecular function
Evidence codes: IEA electronic annotation

Genes annotated directly (1):
- FOL1: enables, IEA

GO term: dihydropteroate synthase activity
Catalysis of the reaction: 2-amino-4-hydroxy-6-hydroxymethyl-7,8-dihydropteridine diphosphate + 4-aminobenzoate = diphosphate + dihydropteroate.
Identifier: GO:0004156
Parent terms: is a transferase activity, transferring alkyl or aryl (other than methyl) groups
